Organism: Mus musculus
Source: Enrichr library MGI Mammalian Phenotype Level 4 2024
Set type: genes associated with a phenotype
Resource: http://www.informatics.jax.org/

Genes (91):
Dbi Ldlr Lipi Akr1b10 Ffar1 Pparg Bscl2 Trim37 Iars1 Nlrp3 Gys2 Gprc6a Cyp27a1 Sidt2 Rgn Enho Ffar4 Adipor1 Lmna Gpr61 Gpr12 Ercc1 Il10 Ces1g Sesn2
Cdkal1 Pank1 Plin5 Hsd3b7 Gucy2c Ralgapa1 Egr1 Cebpa Ncoa5 Chka Epm2a Abcg1 Prdx5 Pnpla3 Fgl1 Lpin1 Osmr Lrp6 Slc25a13 Hint2 Opa3 Tm6sf2 Mttp Gramd1c C1qtnf1
Pnpla2 Acot12 Cpt1c Agpat2 Mir122 Nr0b2 Nr1h4 Apoc1 Serpina12 Adipoq Pgrmc1 G6pc1 Lcn2 Sirt3 Sirt7 Cd36 Nadk2 Lipa Fads2 Hmgcs2 Foxa2 Kmt2b Gna11 Nr3c1 C1qtnf9
Ppargc1b Fgf21 Mecp2 Hrh1 Abhd5 Bmal1 Lgals3 Lpin2 Wdfy2 Mc4r Prox1 Bco2 Lep Ncoa3 Steap4 Lepr

Gene set: Increased Liver Triglyceride Level MP:0009355
